# PD226736

Organism: Homo sapiens
Source: Probes & Drugs

Targets (9):
- ALDH1A1 (aldehyde dehydrogenase 1 family member A1): biochemical pActivity 5.15
- CASP1 (caspase 1): biochemical pActivity 4.5
- CASP7 (caspase 7): biochemical pActivity 4.6
- GAA (alpha glucosidase): biochemical pActivity 4.25
- HPGD (15-hydroxyprostaglandin dehydrogenase): biochemical pActivity 4.55
- HSD17B10 (hydroxysteroid 17-beta dehydrogenase 10): biochemical pActivity 4.4
- IMPA1 (inositol monophosphatase 1): biochemical pActivity 5.0
- KDM4E (lysine demethylase 4E): biochemical pActivity 4.65
- MAPT (microtubule associated protein tau): biochemical pActivity 7.15
